alkylglycerol kinase activity
Canis lupus familiaris, Gene Ontology annotations

Catalysis of the reaction: 1-alkyl-sn-glycerol + ATP = 1-alkyl-sn-glycerol 3-phosphate + ADP + 2 H+.

Identifier: GO:0047649
Parent terms: is a kinase activity; is a phosphotransferase activity, alcohol group as acceptor
Aspect: molecular function
Evidence codes: IEA electronic annotation

Genes annotated directly (2):
- DGKZ (diacylglycerol kinase zeta): enables, IEA
- DGKA (diacylglycerol kinase alpha): enables, IEA
